Organism: Homo sapiens
Source: GeneSigDB
Tissue: Glioblastoma 
Study organism: Human
Platform: Agilent_Human1A
Source paper: PMID 18694480, Table21

Genes (23):
- ADK (adenosine kinase)
- MCM7 (minichromosome maintenance complex component 7)
- FEN1 (flap structure-specific endonuclease 1)
- ID1 (inhibitor of DNA binding 1)
- MCM3 (minichromosome maintenance complex component 3)
- CCNA2 (cyclin A2)
- LOXL2 (lysyl oxidase like 2)
- MCM2 (minichromosome maintenance complex component 2)
- H2AZ1 (H2A.Z variant histone 1)
- UBE2T (ubiquitin conjugating enzyme E2 T)
- DTYMK (deoxythymidylate kinase)
- STMN1 (stathmin 1)
- RRM2 (ribonucleotide reductase regulatory subunit M2)
- UHRF1 (ubiquitin like with PHD and ring finger domains 1)
- RRM1 (ribonucleotide reductase catalytic subunit M1)
- PCLAF (PCNA clamp associated factor)
- BIRC5 (baculoviral IAP repeat containing 5)
- UBE2C (ubiquitin conjugating enzyme E2 C)
- ZWINT (ZW10 interacting kinetochore protein)
- KPNA2 (karyopherin subunit alpha 2)
- PRC1 (protein regulator of cytokinesis 1)
- TYMS (thymidylate synthetase)
- CDCA5 (cell division cycle associated 5)

Signature: Glioblastoma_Morandi08_33genes
Table 2. Genes down-regulated following CPT treatment in both U87-MG and DBTRG-05; List consists of DNA metabolism and replication  cell cycle and mitosis  and miscellaneous genes
